GO term: complement component C3b binding
Species: Macaca mulatta
Database: Gene Ontology annotations
Description: Binding to a C3b product of the complement cascade.
Identifier: GO:0001851
Parent terms: is a opsonin binding; is a complement binding
Aspect: molecular function
Evidence codes: IBA biological aspect of ancestor; IEA electronic annotation

Genes annotated directly (4):
- CFHR5 (complement factor H related 5): enables, IBA
- PHB1 (prohibitin 1): enables, IEA
- VSIG4 (V-set and immunoglobulin domain containing 4): enables, IBA; IEA
- CFH (complement factor H): enables, IBA
